# pancreatic ductal cell

Organism: Danio rerio
Source: FishEnrichr library Phenotype GeneRIF Predicted zscore
Set type: genes predicted for the term from their co-expression with genes already linked to it

Genes (87):
- ackr3b (atypical chemokine receptor 3b)
- adgra2 (adhesion G protein-coupled receptor A2)
- angptl2b (angiopoietin like 2b)
- aqp3a (aquaporin 3a)
- ar (androgen receptor)
- bmp2a (bone morphogenetic protein 2a)
- boc (BOC cell adhesion associated, oncogene regulated)
- cav1 (caveolin 1)
- cavin1b (caveolae associated protein 1b)
- ccdc80 (coiled-coil domain containing 80)
- cd2ap (CD2 associated protein)
- cdh2 (cadherin 2, type 1, N-cadherin (neuronal))
- cdon (cell adhesion associated, oncogene regulated)
- cemip2 (cell migration inducing hyaluronidase 2)
- cfl1l (cofilin 1 (non-muscle), like)
- cldnb (claudin b)
- cnn2 (calponin 2)
- col12a1b (collagen, type XII, alpha 1b)
- col18a1a (collagen type XVIII alpha 1 chain a)
- col1a1a (collagen, type I, alpha 1a)
- col1a1b (collagen, type I, alpha 1b)
- col4a6 (collagen, type IV, alpha 6)
- creb3l2 (cAMP responsive element binding protein 3 like 2)
- dlx3b (distal-less homeobox 3b)
- dusp6 (dual specificity phosphatase 6)
- enc3 (ectodermal-neural cortex 3)
- enpp2 (ectonucleotide pyrophosphatase/phosphodiesterase 2)
- ephb4b (eph receptor B4b)
- erbb3a (erb-b2 receptor tyrosine kinase 3a)
- erbb3b (erb-b2 receptor tyrosine kinase 3b)
- fbn3 (fibrillin 3)
- fgfr2 (fibroblast growth factor receptor 2)
- foxc1b (forkhead box C1b)
- frem1b (Fras1 related extracellular matrix 1b)
- furina (furin, paired basic amino acid cleaving enzyme a)
- gas6 (growth arrest specific 6)
- gli2a (GLI family zinc finger 2a)
- gna12a (G protein subunit alpha 12a)
- grhl1 (grainyhead like transcription factor 1)
- hapln1a (hyaluronan and proteoglycan link protein 1a)
- ism1 (isthmin 1)
- itga6b (integrin subunit alpha 6b)
- itgav (integrin subunit alpha V)
- itgb1a (integrin subunit beta 1a)
- itgb3a (integrin subunit beta 3a)
- jupa (junction plakoglobin a)
- klf6a (KLF transcription factor 6a)
- kremen1 (kringle containing transmembrane protein 1)
- lama5 (laminin subunit alpha 5)
- lgals2a (galectin 2a)
- loxa (lysyl oxidase a)
- lrp5 (low density lipoprotein receptor-related protein 5)
- ltbp3 (latent transforming growth factor beta binding protein 3)
- lum (lumican)
- mdka (midkine a)
- meis1b (Meis homeobox 1 b)
- mmp14a (matrix metallopeptidase 14a (membrane-inserted))
- mmp14b (matrix metallopeptidase 14b (membrane-inserted))
- mmp15b (matrix metallopeptidase 15b)
- mmp2 (matrix metallopeptidase 2)
- myo1cb (myosin Ic, paralog b)
- myo1ea (myosin IEa)
- myo5b (myosin VB)
- net1 (neuroepithelial cell transforming 1)
- notch2 (notch receptor 2)
- notch3 (notch receptor 3)
- ntn2 (netrin 2)
- pard6gb (par-6 family cell polarity regulator gamma b)
- piezo1 (piezo type mechanosensitive ion channel component 1 (Er blood group))
- pkp2 (plakophilin 2)
- plod1a (procollagen-lysine, 2-oxoglutarate 5-dioxygenase 1a)
- rpl5a (ribosomal protein L5a)
- sdc2 (syndecan 2)
- slc26a2 (solute carrier family 26 member 2)
- sox10 (SRY-box transcription factor 10)
- sox9a (SRY-box transcription factor 9a)
- sparc (secreted protein, acidic, cysteine-rich (osteonectin))
- tfap2c (transcription factor AP-2 gamma (activating enhancer binding protein 2 gamma))
- tgfb3 (transforming growth factor, beta 3)
- tnr (tenascin R (restrictin, janusin))
- tp63 (tumor protein p63)
- twist3 (twist3)
- vclb (vinculin b)
- vgll4b (vestigial-like family member 4b)
- yap1 (Yes1 associated transcriptional regulator)
- zeb1b (zinc finger E-box binding homeobox 1b)
- zeb2a (zinc finger E-box binding homeobox 2a)
